Organism: Gallus gallus
Source: miEAA, miRBase Seed family mature

microRNAs (2):
- gga-miR-130a-5p
- gga-miR-130c-5p

microRNA set: CCCUUUU
